GO term: collagen metabolic process
Species: Mus musculus
Database: Gene Ontology annotations
Description: The chemical reactions and pathways involving collagen, any of a group of fibrous proteins of very high tensile strength that form the main component of connective tissue in animals. Collagen is highly enriched in glycine (some regions are 33% glycine) and proline, occurring predominantly as 3-hydroxyproline (about 20%).
Identifier: GO:0032963
Synonyms: collagen metabolism
Parent terms: is a metabolic process
Child terms with annotated genes: collagen catabolic process (35); collagen biosynthetic process (16)
Aspect: biological process
Evidence codes: IBA biological aspect of ancestor; IDA direct assay; IEA electronic annotation; IGI genetic interaction; IMP mutant phenotype; ISO sequence orthology; ISS sequence or structural similarity

Genes annotated directly (20):
- Prkcd (protein kinase C, delta): involved in, ISO
- P3h2 (prolyl 3-hydroxylase 2): involved in, IEA; ISS; IBA; ISO; 1 more
- P3h1 (prolyl 3-hydroxylase 1): acts upstream of or within, ISO PMID:15044469 | involved in, IEA; IBA
- Tnxb (tenascin XB): involved in, IEA
- Hif1a (hypoxia inducible factor 1, alpha subunit): involved in, IMP PMID:18037992
- Vps33b (vacuolar protein sorting 33B): acts upstream of or within, IMP PMID:27435297; ISO PMID:27435297
- Smpd3 (sphingomyelin phosphodiesterase 3, neutral): acts upstream of or within, IMP PMID:22910579
- BC004004 (cDNA sequence BC004004): acts upstream of or within, IMP PMID:35820707
- Antxr2 (anthrax toxin receptor 2): acts upstream of or within, IMP PMID:28604699
- Plod3 (procollagen-lysine, 2-oxoglutarate 5-dioxygenase 3): acts upstream of or within, IMP PMID:27435297
- Tns2 (tensin 2): acts upstream of or within, IMP (occurs in metanephros) PMID:10823724
- P2rx7 (purinergic receptor P2X, ligand-gated ion channel, 7): acts upstream of or within, IMP (occurs in metanephros) PMID:16969386
- Col1a2 (collagen, type I, alpha 2): acts upstream of or within, IMP PMID:22910579
- Naglu (alpha-N-acetylglucosaminidase (Sanfilippo disease IIIB)): acts upstream of or within, IMP PMID:26147524
- Fosl2 (fos-like antigen 2): acts upstream of or within, IDA PMID:30233597
- Col6a1 (collagen, type VI, alpha 1): acts upstream of or within, IMP PMID:22343710; IMP PMID:24302007
- Tgfbr3 (transforming growth factor, beta receptor III): involved in, IGI with RNAcentral:URS000039ED8D_10090 (occurs in fibroblast of cardiac tissue) PMID:22960625
- Id1 (inhibitor of DNA binding 1, HLH protein): acts upstream of or within, IMP PMID:17717145
- Vipas39 (VPS33B interacting protein, apical-basolateral polarity regulator, spe-39 homolog): acts upstream of or within, IMP PMID:27435297; ISO PMID:27435297
- P3h3 (prolyl 3-hydroxylase 3): involved in, IEA; IBA

Further genes annotated to more specific terms (48):
- Abcg2 (ATP binding cassette subfamily G member 2 (Junior blood group))
- Mmp7 (matrix metallopeptidase 7)
- Ctsb (cathepsin B)
- Col1a1 (collagen, type I, alpha 1)
- Ctsk (cathepsin K)
- Adamts3 (ADAM metallopeptidase with thrombospondin type 1 motif 3)
- Ctss (cathepsin S)
- Mmp25 (matrix metallopeptidase 25)
- Mmp10 (matrix metallopeptidase 10)
- Rcn3 (reticulocalbin 3, EF-hand calcium binding domain)
- Mmp14 (matrix metallopeptidase 14 (membrane-inserted))
- Mmp19 (matrix metallopeptidase 19)
- Mmp21 (matrix metallopeptidase 21)
- Mmp11 (matrix metallopeptidase 11)
- Plg (plasminogen)
- Mmp23 (matrix metallopeptidase 23)
- Ctsm (cathepsin M)
- Tmem131 (transmembrane protein 131)
- Tram2 (translocating chain-associating membrane protein 2)
- Retreg3 (reticulophagy regulator family member 3)
- P3h4 (prolyl 3-hydroxylase family member 4 (non-enzymatic))
- Cts8 (cathepsin 8)
- Ctsl (cathepsin L)
- Mmp24 (matrix metallopeptidase 24)
- Mrc2 (mannose receptor, C type 2)
- Mmp17 (matrix metallopeptidase 17)
- Mmp15 (matrix metallopeptidase 15)
- Retreg1 (reticulophagy regulator 1)
- Trappc8 (trafficking protein particle complex 8)
- Arg1 (arginase, liver)
- Mmp3 (matrix metallopeptidase 3)
- Mmp9 (matrix metallopeptidase 9)
- Serpinh1 (serine (or cysteine) peptidase inhibitor, clade H, member 1)
- Mmp20 (matrix metallopeptidase 20 (enamelysin))
- Prss2 (serine protease 2)
- Mmp1b (matrix metallopeptidase 1b (interstitial collagenase))
- Mmp2 (matrix metallopeptidase 2)
- Col5a1 (collagen, type V, alpha 1)
- Ctsj (cathepsin J)
- Plod1 (procollagen-lysine, 2-oxoglutarate 5-dioxygenase 1)
- Mmp13 (matrix metallopeptidase 13)
- Cts3 (cathepsin 3)
- Mmp12 (matrix metallopeptidase 12)
- Mmp16 (matrix metallopeptidase 16)
- Plod2 (procollagen lysine, 2-oxoglutarate 5-dioxygenase 2)
- BC051665 (cDNA sequence BC051665)
- Retreg2 (reticulophagy regulator family member 2)
- Mmp8 (matrix metallopeptidase 8)
